Relations of Homo sapiens FOSL2 in curated interaction databases, through Pathway Commons

FOSL2 interacts with ANKHD1 (IntAct/BioGRID) [PMID 26186194, 28514442, 33961781]; ANKRD17 (IntAct/BioGRID) [PMID 26186194, 28514442, 33961781]; AR (IntAct/BioGRID) [PMID 33640491]; ATF1 (BioGRID) [PMID 22939629]; ATF2 (BIND/IntAct/BioGRID) [PMID 12805554, 20102225, 26186194, 28514442, 32296183, 33961781]; ATF3 (IntAct) [PMID 20102225]; ATF7 (BIND/IntAct/BioGRID) [PMID 12805554, 20102225, 26186194, 26496610, 28514442, 33961781]; BACH2 (IntAct/BioGRID) [PMID 26186194, 28514442, 32296183, 33961781]; BAHCC1 (IntAct/BioGRID) [PMID 28514442, 33961781]; BRCA1 (IntAct/BioGRID) [PMID 25184681, 29656893]; CALCOCO1 (IntAct/BioGRID) [PMID 26186194, 28514442, 33961781]; CARM1 (IntAct/BioGRID) [PMID 26186194, 28514442]; CEBPG (BIND) [PMID 12805554]; COP1 (IntAct/BioGRID) [PMID 26186194, 26496610, 28514442, 33961781]; CREB5 (BIND/IntAct/BioGRID) [PMID 12805554, 25416956, 26186194, 27107012, 28514442, 32296183 and 1 more]; CYTH1 (IntAct/BioGRID) [PMID 32296183]; CYTH2 (IntAct/BioGRID) [PMID 26186194, 28514442, 33961781]; CYTH3 (IntAct/BioGRID) [PMID 26186194, 28514442, 33961781]; DDA1 (BioGRID) [PMID 33961781]; DDIT3 (BIND/IntAct/BioGRID) [PMID 12805554, 20102225, 25416956, 27107012, 32296183]; DET1 (IntAct/BioGRID) [PMID 26186194, 28514442, 33961781]; DNAJA3 (IntAct/BioGRID) [PMID 25416956]; DNMT3L (BioGRID) [PMID 24952347]; DPY30 (IntAct/BioGRID) [PMID 26496610]; EEF1D (BioGRID) [PMID 26186194, 33961781].
FOSL2 interacts with EGR1 (IntAct/BioGRID) [PMID 26496610]; EP300 (BioGRID) [PMID 21937452]; ESR1 (IntAct/BioGRID) [PMID 31527615]; FBXO11 (IntAct/BioGRID) [PMID 26186194, 28514442, 33961781]; FGFR3 (IntAct) [PMID 32814053]; FHL3 (IntAct/BioGRID) [PMID 25416956, 31515488]; FOS (BIND/DIP) [PMID 12805554, 22308434]; FOSB (DIP) [PMID 22308434]; GMCL1 (IntAct/BioGRID) [PMID 25416956]; GOPC (IntAct/BioGRID) [PMID 25416956, 31515488]; GSN (IntAct) [PMID 32814053]; H4C1 (BioGRID) [PMID 30804502]; H4C11 (BioGRID) [PMID 30804502]; H4C12 (BioGRID) [PMID 30804502]; H4C13 (BioGRID) [PMID 30804502]; H4C14 (BioGRID) [PMID 30804502]; H4C15 (BioGRID) [PMID 30804502]; H4C16 (BioGRID) [PMID 30804502]; H4C2 (BioGRID) [PMID 30804502]; H4C3 (BioGRID) [PMID 30804502]; H4C4 (BioGRID) [PMID 30804502]; H4C5 (BioGRID) [PMID 30804502]; H4C6 (BioGRID) [PMID 30804502]; H4C8 (BioGRID) [PMID 30804502]; H4C9 (BioGRID) [PMID 30804502].
FOSL2 interacts with HECTD3 (IntAct/BioGRID) [PMID 26186194, 28514442, 33961781]; HNF4A (BIND) [PMID 14988562]; HNRNPC (BioGRID) [PMID 35831314]; HNRNPH1 (BioGRID) [PMID 26760575]; HNRNPL (BioGRID) [PMID 28611215]; HRAS (IntAct) [PMID 32814053]; IRF2BP1 (IntAct/BioGRID) [PMID 26186194, 28514442, 33961781]; IRF2BP2 (IntAct/BioGRID) [PMID 26186194, 28514442, 33961781]; IRF2BPL (IntAct/BioGRID) [PMID 26186194, 28514442, 33961781]; JUN (BIND/IntAct/DIP/BioGRID/HPRD) [PMID 9160889, 11708771, 12805554, 20102225, 22308434, 25609649 and 5 more]; JUNB (BIND/IntAct/DIP/BioGRID/HPRD) [PMID 12805554, 14499865, 19321746, 20102225, 22308434, 26186194 and 4 more]; JUND (BIND/IntAct/BioGRID/HPRD) [PMID 10713367, 12805554, 20102225, 26186194, 26496610, 28514442 and 1 more]; KBTBD6 (BioGRID) [PMID 26186194]; KBTBD7 (IntAct/BioGRID) [PMID 26186194, 28514442, 33961781]; LHX8 (IntAct/BioGRID) [PMID 32296183]; LRIF1 (IntAct/BioGRID) [PMID 32296183]; LSM11 (IntAct/BioGRID) [PMID 26496610]; LUZP4 (IntAct/BioGRID) [PMID 25416956]; MAFB (BIND/IntAct) [PMID 12805554, 20102225]; MECOM (IntAct/DIP/BioGRID) [PMID 22308434, 23858473]; MED16 (IntAct/BioGRID) [PMID 26496610]; MEN1 (BioGRID) [PMID 23508102]; MEOX2 (BioGRID) [PMID 32296183]; METTL17 (IntAct/BioGRID) [PMID 26496610]; MYC (IntAct) [PMID 21150319].
FOSL2 interacts with NBEA (IntAct/BioGRID) [PMID 26186194, 28514442, 33961781]; NFE2L2 (IntAct/BioGRID) [PMID 32911434]; NME7 (IntAct/BioGRID) [PMID 32296183]; PHF20L1 (BioGRID) [PMID 33961781]; POLR2G (IntAct/BioGRID) [PMID 32296183]; PRMT6 (BioGRID) [PMID 26186194]; RECQL5 (IntAct/BioGRID) [PMID 26496610]; RIGI (BioGRID) [PMID 32513696]; RPL14 (IntAct/BioGRID) [PMID 26496610]; RPL21 (IntAct/BioGRID) [PMID 26496610]; RPL30 (IntAct/BioGRID) [PMID 26496610]; RUFY1 (IntAct/BioGRID) [PMID 26186194, 28514442, 33961781]; SORL1 (IntAct/BioGRID) [PMID 26186194, 28514442, 33961781]; SPAST (IntAct/BioGRID) [PMID 26496610]; SRA1 (BioGRID) [PMID 20398657]; STK40 (IntAct/BioGRID) [PMID 26186194, 28089446, 28514442, 33961781]; STMN1 (IntAct/BioGRID) [PMID 26496610]; TEF (BIND) [PMID 12805554]; TOP3B (BioGRID) [PMID 35748872]; TRAF1 (IntAct/BioGRID) [PMID 25416956, 27107012]; TRIB1 (IntAct/BioGRID) [PMID 26186194, 28514442, 33961781]; TSR3 (IntAct/BioGRID) [PMID 26186194, 28514442, 33961781]; UBQLN1 (IntAct) [PMID 32814053]; USF2 (IntAct/BioGRID) [PMID 28514442, 33961781]; VARS1 (IntAct/BioGRID) [PMID 26186194, 28514442, 33961781].
FOSL2 interacts with VIRMA (BioGRID) [PMID 29507755]; YEATS4 (IntAct/BioGRID) [PMID 26186194, 28514442, 33961781]; YTHDC1 (BioGRID) [PMID 34048709]; YY1 (DIP) [PMID 22308434]; ZZEF1 (IntAct/BioGRID) [PMID 26186194, 28514442, 33961781].
FOSL2 is in a complex with ATF2 (IntAct) [PMID 14681455, 20102225, 23661758, 28186491, 31799611]; ATF3 (IntAct) [PMID 14681455, 23661758, 28186491, 32922364]; ATF7 (IntAct) [PMID 14681455, 20102225, 23661758, 28186491].